Organism: Rattus norvegicus
Source: Gene Ontology annotations
Aspect: biological process
Evidence codes: IBA biological aspect of ancestor; IDA direct assay; IEA electronic annotation; IMP mutant phenotype; ISO sequence orthology; ISS sequence or structural similarity

Genes annotated directly (64):
- Adora1 (adenosine A1 receptor): involved in, IDA PMID:12764156; IDA PMID:19574994
- Adra1a (adrenoceptor alpha 1A): acts upstream of or within, ISO | involved in, ISS; ISO
- Adra2b (adrenoceptor alpha 2B): involved in, IMP PMID:11891218; IEA; ISO
- Adrb3 (adrenoceptor beta 3): involved in, ISS; IEA; ISO
- Arrb1 (arrestin, beta 1): involved in, IDA PMID:12167719; IDA PMID:12519791
- Avpi1 (arginine vasopressin-induced 1): acts upstream of or within, ISO | involved in, IBA
- Cartpt (CART prepropeptide): acts upstream of, IDA PMID:15908120; ISO | involved in, IDA PMID:16971488; IEA
- Cav2 (caveolin 2): involved in, IDA (part of insulin receptor signaling pathway) PMID:20455999; ISO
- Cd74 (CD74 molecule): involved in, IDA PMID:12782713; IEA
- Cntf (ciliary neurotrophic factor): involved in, IDA PMID:15574731
- Egf (epidermal growth factor): acts upstream of or within, ISO | involved in, ISS; IBA; IEA; ISO
- Egfr (epidermal growth factor receptor): involved in, IMP PMID:14551192; ISO
- Epgn (epithelial mitogen): acts upstream of, ISO | involved in, ISS; IEA; ISO
- Erbb2 (erb-b2 receptor tyrosine kinase 2): involved in, IMP PMID:16168116; IBA; IEA
- F2r (coagulation factor II (thrombin) receptor): involved in, IMP PMID:12372796; ISS; ISO
- Fgf2 (fibroblast growth factor 2): acts upstream of or within, ISO | involved in, IBA; IEA; ISO
- Fgfr1 (Fibroblast growth factor receptor 1): involved in, IBA; ISO
- Fgfr3 (fibroblast growth factor receptor 3): acts upstream of or within, ISO | involved in, IBA; ISO
- Flt1 (Fms related receptor tyrosine kinase 1): involved in, IMP PMID:12062723; IBA; ISO
- Flt4 (Fms related receptor tyrosine kinase 4): involved in, IBA; ISO
- Ghr (growth hormone receptor): acts upstream of, IDA (part of growth hormone receptor signaling pathway) PMID:8063815
- Ghrl (ghrelin and obestatin prepropeptide): involved in, ISS; IEA; ISO
- Grm5 (glutamate metabotropic receptor 5): involved in, IDA PMID:15758184
- Igf1 (insulin-like growth factor 1): involved in, IMP PMID:20724525; ISO
- Igf1r (insulin-like growth factor 1 receptor): acts upstream of or within, ISO | involved in, IBA
- Igf2 (insulin-like growth factor 2): involved in, IBA; ISO
- Igfbp6 (insulin-like growth factor binding protein 6): involved in, ISS; IEA; ISO
- Il11 (interleukin 11): acts upstream of or within, ISO | involved in, IBA
- Il1b (interleukin 1 beta): acts upstream of, ISO | involved in, ISO
- Ilk (integrin-linked kinase): involved in, IMP PMID:16941698
- Insr (insulin receptor): acts upstream of, ISO | involved in, IBA; ISO
- Itga1 (integrin subunit alpha 1): involved in, IMP PMID:14991844
- Jak2 (Janus kinase 2): involved in, IMP PMID:16567515
- Kiss1 (KiSS-1 metastasis-suppressor): involved in, IMP PMID:16222076
- Kiss1r (KISS1 receptor): involved in, IDA PMID:11457843
- Kng2 (kininogen 2): involved in, IDA PMID:15664626
- Ksr1 (kinase suppressor of ras 1): acts upstream of or within, ISO | involved in, IEA; ISO
- Lamtor1 (late endosomal/lysosomal adaptor, MAPK and MTOR activator 1): involved in, IEA; ISS; IBA; ISO
- Lamtor1l1 (late endosomal/lysosomal adaptor, MAPK and MTOR activator 1 like 1): involved in, IEA; ISS; IBA; ISO
- Lep (leptin): involved in, IDA PMID:9618284; IEA; ISO
- Lepr (leptin receptor): involved in, IDA PMID:9618284
- Lpar1 (lysophosphatidic acid receptor 1): acts upstream of or within, ISO | involved in, ISS; ISO
- Map2k1 (mitogen activated protein kinase kinase 1): acts upstream of or within, ISO | involved in, IDA PMID:7935430
- Map3k1 (mitogen-activated protein kinase kinase kinase 1): involved in, IDA PMID:7624324; IDA PMID:9110999
- Map3k7 (mitogen activated protein kinase kinase kinase 7): involved in, IDA PMID:16183734; IEA
- Mapk8ip3 (mitogen-activated protein kinase 8 interacting protein 3): involved in, IEA
- Mef2c (myocyte enhancer factor 2C): involved in, IDA (occurs in CA1 field of hippocampus; part of response to ischemia) PMID:19103177
- Mir126b (microRNA 126b): involved in, IDA (occurs in spinal cord) PMID:25724143
- Mos (MOS proto-oncogene, serine/threonine kinase): involved in, ISS (happens during female meiotic nuclear division); ISS (happens during female meiotic nuclear division; has input UniProtKB:Q63844; has input UniProtKB:P63085); IBA; ISO
- Ngfr (nerve growth factor receptor): involved in, IDA PMID:12929129
- Nmnat1 (nicotinamide nucleotide adenylyltransferase 1): involved in, IMP PMID:27184051
- Ntrk2 (neurotrophic receptor tyrosine kinase 2): involved in, IMP PMID:10985347; IDA PMID:30273053
- Ntsr2 (neurotensin receptor 2): involved in, IDA PMID:12084713
- Prkcd (protein kinase C, delta): involved in, IMP PMID:12790799
- Rasgrf1 (RAS protein-specific guanine nucleotide-releasing factor 1): involved in, ISO; ISS PMID:17135267
- Rit2 (Ras-like without CAAX 2): involved in, IMP PMID:16157584
- Shc1 (SHC adaptor protein 1): acts upstream of or within, ISO | involved in, IMP PMID:15262993; ISO
- Sod1 (superoxide dismutase 1): acts upstream of or within, ISS; ISO
- Tgfa (transforming growth factor alpha): acts upstream of, ISS; ISO
- Tgfb3 (transforming growth factor, beta 3): involved in, IDA PMID:14605008
- Timp2 (TIMP metallopeptidase inhibitor 2): involved in, IDA PMID:15901773
- Tlr2 (toll-like receptor 2): involved in, IMP PMID:32151955
- Tnf (tumor necrosis factor): acts upstream of, ISO | involved in, IEA; ISO
- Tp73 (tumor protein p73): involved in, IMP PMID:17353261

Genes annotated directly: involved in, IEA; ISO (16):
- Adra2a (adrenoceptor alpha 2A)
- Cd40 (CD40 molecule)
- Dhx33 (DEAH-box helicase 33)
- Edn1 (endothelin 1)
- Erp29 (endoplasmic reticulum protein 29)
- Fzd7 (frizzled class receptor 7)
- Gsdme (gasdermin E)
- Inava (innate immunity activator)
- Kit (KIT proto-oncogene receptor tyrosine kinase)
- Lrrk2 (leucine-rich repeat kinase 2)
- Lyn (LYN proto-oncogene, Src family tyrosine kinase)
- Map4k1 (mitogen activated protein kinase kinase kinase kinase 1)
- Mydgf (myeloid-derived growth factor)
- Tgfb1 (transforming growth factor, beta 1)
- Thpol1 (thrombopoietin like 1)
- Tlr9 (toll-like receptor 9)

Genes annotated directly: acts upstream of or within, ISO (49):
Efna1 Osm Igfbp3 Lamtor3 Lpar3 Nox1 Dok5 Muc20 Ccnq Ndst1 Peli2 Prok1 Ctnnb1 Frs2 Cdc42 Pde6h Cdk10 Cspg4 Agt Lif Iqgap3 Sorbs3 Bnip2 Nenf Prdx2
Cdh2 Syk Pde6g Cd36 Map3k5 Bank1 Ar C1qtnf2 Il34 Tab1 Crkl Gab1 P2rx7 Lamtor2 Met Cdon LOC134486712 Gadd45b C1qtnf1 Igfbp4 Cd36l1 Prkce Dok4 Lpar2

Genes annotated directly: involved in, ISO (50):
- Pecam1 (platelet and endothelial cell adhesion molecule 1)
- Rock1 (Rho-associated coiled-coil containing protein kinase 1)
- Avpr1b (arginine vasopressin receptor 1B)
- Taok2 (TAO kinase 2)
- Bmp2 (bone morphogenetic protein 2)
- Edn3 (endothelin 3)
- Sox2 (SRY-box transcription factor 2)
- Tbx1 (T-box transcription factor 1)
- Grm4 (glutamate metabotropic receptor 4)
- Irak1 (interleukin-1 receptor-associated kinase 1)
- Iqgap1 (IQ motif containing GTPase activating protein 1)
- Ryk (receptor-like tyrosine kinase)
- Hras (HRas proto-oncogene, GTPase)
- Cx3cl1 (C-X3-C motif chemokine ligand 1)
- Psap (prosaposin)
- Lrrc15 (leucine rich repeat containing 15)
- Wnt4 (Wnt family member 4)
- Zfp622 (zinc finger protein 622)
- Slco3a1 (solute carrier organic anion transporter family, member 3a1)
- Ins2 (insulin 2)
- Grm1 (glutamate metabotropic receptor 1)
- Robo1 (roundabout guidance receptor 1)
- Adra2c (adrenoceptor alpha 2C)
- Tnfsf11 (TNF superfamily member 11)
- Cd84 (CD84 molecule)
- Wnt5a (Wnt family member 5A)
- Chrna7 (cholinergic receptor nicotinic alpha 7 subunit)
- Il1r1 (interleukin 1 receptor type 1)
- Gfral (GDNF family receptor alpha like)
- Plcg2 (phospholipase C, gamma 2)
- Clec7a (C-type lectin domain containing 7A)
- Mir126a (microRNA 126a)
- Vegfa (vascular endothelial growth factor A)
- Wwc1 (WW and C2 domain containing 1)
- Il1rap (interleukin 1 receptor accessory protein)
- Lilra5 (leukocyte immunoglobulin like receptor A5)
- Cripto (cripto, EGF-CFC family member)
- Lat (linker for activation of T cells)
- Rock2 (Rho-associated coiled-coil containing protein kinase 2)
- Hmgb1 (high mobility group box 1)
- Il6r (interleukin 6 receptor)
- Trim5 (tripartite motif-containing 5)
- Laptm5 (lysosomal protein transmembrane 5)
- Ptprj (protein tyrosine phosphatase, receptor type, J)
- App (amyloid beta precursor protein)
- Tek (TEK receptor tyrosine kinase)
- Jcad (junctional cadherin 5 associated)
- Raf1 (Raf-1 proto-oncogene, serine/threonine kinase)
- Drd4 (dopamine receptor D4)
- Adam8 (ADAM metallopeptidase domain 8)

Genes annotated directly: involved in, ISS; ISO (16):
Adra1b, Adrb2, Alox12b, Cd81, Dab2ip, Eif2ak2, Epha8, Gdf15, Gper1, Kdr, Madd, Pdgfa, Pdgfb, Ppia, Ppial4d, Ret

Genes annotated directly: acts upstream of or within, ISO | involved in, ISO (5):
- Hgf (hepatocyte growth factor)
- Il6 (interleukin 6)
- Ptprc (protein tyrosine phosphatase, receptor type, C)
- Nod2 (nucleotide-binding oligomerization domain containing 2)
- Traf7 (TNF receptor associated factor 7)

Genes annotated directly: acts upstream of or within, ISO | involved in, IEA (5):
Map2k3, Ksr2, Spag9, Gadd45g, Map2k6

Genes annotated directly: involved in, IBA; IEA; ISO (5):
Bcar3 Fgf10 Fgfr2 Gpr37 Gpr37l1

Genes annotated directly: acts upstream of, ISO (5):
- Adam9 (ADAM metallopeptidase domain 9)
- Ntf3 (neurotrophin 3)
- Thbs1 (thrombospondin 1)
- Ntrk3 (neurotrophic receptor tyrosine kinase 3)
- Pla2g1b (phospholipase A2 group IB)

Genes annotated directly: involved in, IBA (15):
- Fgf5 (fibroblast growth factor 5)
- Fgf9 (fibroblast growth factor 9)
- Akap13 (A-kinase anchoring protein 13)
- Fgf7 (fibroblast growth factor 7)
- Fgf4 (fibroblast growth factor 4)
- Fgf16 (fibroblast growth factor 16)
- Erbb3 (erb-b2 receptor tyrosine kinase 3)
- Erbb4 (erb-b2 receptor tyrosine kinase 4)
- Fgf18 (fibroblast growth factor 18)
- Fgf1 (fibroblast growth factor 1)
- Fgf20 (fibroblast growth factor 20)
- Fgf19 (fibroblast growth factor 19)
- Fgf23 (fibroblast growth factor 23)
- Fgf3 (fibroblast growth factor 3)
- Fgf17 (fibroblast growth factor 17)

Shown not to apply (1):
Phb2

Further genes annotated to more specific terms (281):
Mapk3, Gcnt2, Bmp4, Fermt2, Rapgef1, Fgf21, Rap1a, Vegfb, Tpd52l1, Garem1, Dixdc1, Myd88, Cd27, Tpbg, Cmtm7, Prkd2, Nod1, Unc5cl, Esr2, Rap1b, Sstr4, Grk2, Map3k3, Dcc, Nps,
Notch2, Rell2, Itgb3, Dab2, Pdcd10, Gdf6, Hipk2, Plcb1, Lgals5, Card9, P2ry1, Cxcr4, Nqo2, Epor, Hand2, Hmgcr, Ccn2, Pdgfd, Nodal, Stk39, Xiap, Pla2g5, Nr2c2, Nelfe, Map2k7,
Phb1, Gpr183, Fga, Ccr1, Braf, Naip6, Apela, Npsr1, Mir181d, Alkal2, Dennd2b, Ptpn11, Pde8b, Nrp1, P2ry6, Ptpn1, Havcr2, Mirlet7b, Ddt, Mir181b2, Ripk2, Tnfrsf11a, Nampt, Sema4c, Arhgap8,
Fpr2, Stk25, Cflar, Gsn, Fgb, Gadd45a, Mfhas1, Serpinf2, Mir92a1, Bmper, Fgfr4, Pla2g2a, Nptn, Mid1, Iapp, Tlr3, Map4k4, Dvl2, C3, Axin1, Ngf, Htr2c, Gcg, Rnf13, Ern1,
Npy, Cracr2a, Gpnmb, Map3k11, Ndrg4, Fshr, Adam17, Mir21, Htr2a, Ceacam1, Traf4, Ddr2, Klhdc10, C5ar1, Wnt7a, Ccl21, Necab2, Cysltr2, Mapk8ip2, Cd44, Pdgfra, Prmt1, C1qtnf3, Fbxw7, Npnt,
Il3, Eda2r, Hcrtr1, Mc5r, Ramp3, Arl6ip5, Crhr2, Epha4, Ccr2, Ccdc88c, Mir181b1, Taok1, Camk2d, Map4k2, Nrxn1, Wnt16, Fgf8, Alox15, Apoe, Mir23a, Oprm1, Fgg, Ednra, Tirap, Tlr4,
Nox4, Sh3rf1, Ptger2, Myh9, Ffar4, Il1a, Ccl19, Mt3, F2rl1, Prkca, Tnik, Sash1, Rb1cc1, Spi1, Calcr, Fzd10, Mir181a-1, Arrb2, Sh3rf3, Sema7a, Csf1r, Akap12, Pde8a, Mapkbp1, Chi3l1,
Cavin3, Epo, Map3k4, Ripk1, Pdgfrb, Tnfaip8l3, Htr2b, Atp6v0c, Sh3rf2, Pja2, Angpt1, Wnt7b, Prxl2c, Dkk1, Tff2, Marco, Glipr2, Mbip, Esr1, Myoc, Arhgef2, Npy5r, Prkcz, Gas6, Ltbr,
Src, Rell1, Kcnn4, Dvl3, Kl, Gpr55, Nrg1, Mink1, Ager, Ptger4, Dstyk, Dnajc27, Ackr3, Pdgfc, Mir27b, Rapgef2, Casr, Notch1, Mir27a, Dusp22, Dsc2, Oprk1, Nrk, Adcyap1, Jun,
Alkal1, Pycard, Cxcl12, Olr35, Fcgr2b, Fgfbp3, Drd2, Klb, Gnai2, ENSRNOG00000063241, Ccl3, Icam1, Birc7, Map3k12, Abl2, Dusp15, Traf6, Mif, Csf2, Fgd4, Tnfrsf19, Pten, Ptpn22, Map2k4, Edar,
Zc3h12a, Map3k10, Cxcl17, Mir181a2, Ern2, Abca7, Ntrk1, Mir92a2, Trem2, Abl1, Cib1, Lrp1, Inhba, Crk, Trpv4, Acta2, Tgfb2, Slc30a10, Slamf1, Phb2, Gpbar1, Taok3, Mapk8ip1, Mturn, Spry2,
Adora2a, Sphk1, Stk3, Scimp, Rassf2, Ptk2b

GO term: positive regulation of MAPK cascade
Any process that activates or increases the frequency, rate or extent of signal transduction mediated by the MAPK cascade.
Identifier: GO:0043410
Synonyms: positive regulation of MAP kinase cascade; positive regulation of MAP kinase kinase kinase cascade; positive regulation of MAPKKK cascade; positive regulation of mitogen activated protein kinase kinase kinase cascade; positive regulation of mitogen-activated protein kinase cascade; positive regulation of mitogen-activated protein kinase kinase kinase cascade
Parent terms: is a regulation of MAPK cascade; is a positive regulation of intracellular signal transduction
Regulates: positively regulates MAPK cascade
Child terms with annotated genes: positive regulation of stress-activated MAPK cascade (25); positive regulation of MAP kinase activity (7); positive regulation of JNK cascade (111); positive regulation of ERK1 and ERK2 cascade (229); positive regulation of ERK5 cascade (2); positive regulation of MAPKKK cascade by fibroblast growth factor receptor signaling pathway (6); positive regulation of p38MAPK cascade (38)
